Organism: Bos taurus
Source: Gene Ontology annotations
Aspect: biological process
Evidence codes: IEA electronic annotation

Genes annotated directly (1):
- SMO (smoothened, frizzled class receptor): involved in, IEA

Further genes annotated to more specific terms (11):
- BMP10 (bone morphogenetic protein 10)
- EDN1 (endothelin 1)
- FGF2 (fibroblast growth factor 2)
- IGF1 (insulin like growth factor 1)
- MEF2C (myocyte enhancer factor 2C)
- NOTCH1 (notch receptor 1)
- PROX1 (prospero homeobox 1)
- TBX2 (T-box transcription factor 2)
- TBX20 (T-box transcription factor 20)
- YAP1 (Yes1 associated transcriptional regulator)
- ZFPM2 (zinc finger protein, FOG family member 2)

GO term: positive regulation of organ growth
Any process that activates or increases the frequency, rate or extent of growth of an organ of an organism.
Identifier: GO:0046622
Parent terms: is a regulation of organ growth; is a positive regulation of developmental growth; is a positive regulation of multicellular organismal process
Regulates: positively regulates organ growth
Child terms with annotated genes: positive regulation of heart growth (11)
